Curated Gene Ontology annotations of one organism
Evidence codes: EXP inferred from experiment; ISS sequence or structural similarity

L-malate dehydrogenase (NAD+) activity (molecular function, GO:0030060)
- mdh (Malate dehydrogenase): enables, ISS

L-malate dehydrogenase (NADP+) activity (molecular function, GO:0046554)
- mdh: enables, ISS

homoserine O-acetyltransferase activity (molecular function, GO:0004414)
- metXA (Homoserine O-acetyltransferase): enables, EXP PMID:28581482

Organism: Methanosphaera stadtmanae DSM 3091
